# hereditary folate malabsorption

Organism: Danio rerio
Source: Alliance of Genome Resources disease annotations
Evidence codes: IEA electronic annotation

A vitamin metabolic disorder characterized by impaired intestinal folate absorption and impaired transport of folate into the central nervous system resulting in megaloblastic anemia, diarrhea, immune deficiency, infections, and neurologic deficits that has material basis in homozygous or compound heterozygous mutation in the SLC46A1 gene on chromosome 17q11.2.

Associated genes (1):
- slc46a1 (solute carrier family 46 member 1): implicated via orthology, IEA based on SLC46A1 (Hsa)

Identifier: DOID:0111678
Synonyms: congenital defect of folate absorption; congenital folate malabsorption; folic acid transport defect; SLC46A1-RELATED CONDITION
Parent terms: is a vitamin metabolic disorder; is a autosomal recessive disease; is a folic acid deficiency anemia; is a Malabsorption Syndromes
